Organism: Homo sapiens
Source: Human Phenotype Ontology gene annotations

Genes with this phenotype in their diseases (24):
- MAU2 (MAU2 sister chromatid cohesion factor): Cornelia de Lange syndrome 7 (OMIM:621570, 1/14)
- PTCH1 (patched 1): holoprosencephaly 7 (OMIM:610828, 2/8)
- FZD2 (frizzled class receptor 2): autosomal dominant omodysplasia (OMIM:164745, 1/2)
- UGGT1 (UDP-glucose glycoprotein glucosyltransferase 1): Congenital disorder of glycosylation, type IICC (OMIM:621381, 1/1)
- CILK1 (ciliogenesis associated kinase 1): endocrine-cerebro-osteodysplasia syndrome (OMIM:612651, 2/6)
- MED12 (mediator complex subunit 12): cholestasis-pigmentary retinopathy-cleft palate syndrome (OMIM:301068, 2/4)
- DLX4 (distal-less homeobox 4): orofacial cleft 15 (OMIM:616788, 2/2)
- CDH1 (cadherin 1): blepharocheilodontic syndrome 1 (OMIM:119580)
- AMOTL1 (angiomotin like 1): craniofaciocardiohepatic syndrome (OMIM:621192, 4/4)
- NECTIN1 (nectin cell adhesion molecule 1): Isolated cleft lip (ORPHA:199302, occasional)
- MSX1 (msh homeobox 1): Isolated cleft lip (ORPHA:199302, occasional)
- TAF11 (TATA-box binding protein associated factor 11): Isolated cleft lip (ORPHA:199302, occasional)
- SPOP (speckle type BTB/POZ protein): Nabais Sa-de Vries Syndrome, Type 2 (OMIM:618829, 1/5)
- HYAL2 (hyaluronidase 2): Muggenthaler-Chowdhury-Chioza syndrome (OMIM:621063, 5/6)
- GLI2 (GLI family zinc finger 2): holoprosencephaly 9 (OMIM:610829, 3/15)
- IRF6 (interferon regulatory factor 6): Isolated cleft lip (ORPHA:199302, occasional)
- SIX3 (SIX homeobox 3): holoprosencephaly 2 (OMIM:157170, 3/4)
- CHUK (component of inhibitor of nuclear factor kappa B kinase complex): Bartsocas-Papas syndrome 2 (OMIM:619339, 1/1)
- B3GLCT (beta 3-glucosyltransferase): Peters plus syndrome (OMIM:261540, 3/20)
- RSPO2 (R-spondin 2): tetraamelia syndrome 2 (OMIM:618021, 4/7)
- RAB5IF (RAB5 interacting factor): craniofacial dysmorphism, skeletal anomalies, and impaired intellectual development syndrome 2 (OMIM:616994, 1/1)
- TP63 (tumor protein p63): orofacial cleft 8 (OMIM:618149, 1/1); Isolated cleft lip (ORPHA:199302, occasional)
- SMPD4 (sphingomyelin phosphodiesterase 4): neurodevelopmental disorder with microcephaly, arthrogryposis, and structural brain anomalies (OMIM:618622, 2/21)
- PTBP1 (polypyrimidine tract binding protein 1): STAD syndrome (OMIM:621495, 1/26)

Phenotype: Bilateral cleft lip
A non-midline cleft of the upper lip on the left and right sides.
Identifier: HP:0100336
Synonyms: Bilateral cheiloschisis; Both sided cleft lip; Right and left cleft lip
Parent terms: is a Non-midline cleft of the upper lip
